Organism: Rattus norvegicus
Source: miEAA, GO Annotations indirect mature

microRNAs (18):
- rno-miR-17-5p
- rno-miR-128-3p
- rno-miR-132-3p
- rno-let-7d-5p
- rno-miR-206-3p
- rno-miR-124-3p
- rno-miR-181a-5p
- rno-miR-1-3p
- rno-miR-290
- rno-miR-139-5p
- rno-miR-146a-5p
- rno-miR-10b-5p
- rno-miR-376b-5p
- rno-miR-342-3p
- rno-miR-34a-5p
- rno-miR-134-5p
- rno-miR-195-5p
- rno-miR-150-5p

microRNA set: terminal bouton (GO:0043195)
